caspase complex
Caenorhabditis elegans, Gene Ontology annotations

A protein complex that contains one or more cysteine-type endopeptidases (also called caspases), which give the complex a peptidase activity with specificity for the hydrolysis of aspartyl bonds. These complexes may be involved e.g. in apoptotic or inflammation processes.

Identifier: GO:0008303
Synonyms: cysteine-type endopeptidase complex
Parent terms: is a endopeptidase complex
Child terms with annotated genes: GPI-anchor transamidase complex (5)
Aspect: cellular component
Evidence codes: IDA direct assay; IMP mutant phenotype

Genes annotated directly (3):
- ced-3 (Cell death protein 3 subunit p17): part of, IDA PMID:10101135; IDA PMID:24065769; IMP PMID:24065769
- ced-4 (Cell death protein 4): part of, IDA PMID:10101135; IDA PMID:24065769; IMP PMID:24065769
- mac-1 (Protein mac-1): part of, IDA PMID:10101135

Further genes annotated to more specific terms (5):
gpaa-1, pigk-1, pigs-1, pigt-1, pigu-1
